abnormal susceptibility to Poxviridae infection
Mus musculus, Mouse Genome Informatics, Mammalian Phenotype annotations of single-gene genotypes

any anomaly in the likelihood that an organism will develop ill effects from infection with a single strand DNA virus that replicate entirely in the cytoplasm or from components of or toxins produced by a virus from this Family

Identifier: MP:0020927
Synonyms: altered susceptibility to Poxviridae infection; altered susceptibility to poxyvirus infection
Parent terms: is a abnormal susceptibility to viral infection
Child terms with annotated genes: increased susceptibility to Poxviridae infection (15); decreased susceptibility to Poxviridae infection (1)

Genes whose perturbation gives this phenotype (1):
- Ticam1 (TIR domain containing adaptor molecule 1): Ticam1<tm1Aki>/Ticam1<tm1Aki> PMID:18802464

Further genes annotated to more specific terms (16):
Irf1, Ifngr1, Agbl5, Ifnb1, Ifnar1, Zcchc3, Cd59a, Il15, Il6, Tnf, Agbl4, Cgas, Aim2, Pik3cg, Tlr4, Lta
